Organism: Homo sapiens
Source: DIANA-TarBase v9

Targets supported by PAR-CLIP (95):
ABRAXAS2, ATF2, ATF7, ATXN1, BIRC6, BRAF, BRK1, BTG2, CAMTA2, CAND1, CCDC28B, CCNA2, CCND2, CD80, CDK6, CYBRD1, DHX15, EEA1, EHD1, EIF2AK3, ENTPD1, FAAP100, FAM114A2, FBXL3, FEM1B,
FGF11, FGR, GATAD1, GCNT4, HLA-DMB, HSPA1B, IFIT5, IKZF3, IRF4, JMJD1C, JUNB, LNX2, LRBA, LRIF1, METAP2, MLLT10, MORF4L2, MT-ND5, NCOR2, NFATC2IP, NFATC3, NIPBL, NIT1, NPAT, NPEPPS,
NSD1, NUP205, NUP58, PARP9, PCBP1, PDE4B, PDZD11, PIM2, PPP2R1B, PRPF8, PSMB3, QPRT, RAB39B, RAB3GAP2, RBM38, RFX5, RNF111, RORA, SART3, SCARF2, SEC24A, SEC24D, SESN1, SMAP1, SNRPB2,
SSBP4, STAU1, TEX261, TRIM59, TTC9, TUBB, UFL1, VAMP2, VEZF1, VMA21, VPS52, YWHAZ, ZFHX3, ZKSCAN1, ZNF530, ZNF574, ZNF652, ZNF71, ZNF770, ZNF827

microRNA: hsa-miR-664b-5p
